# SETDB1 (SET domain bifurcated histone lysine methyltransferase 1)

Organism: Homo sapiens
Source: ChEA3 tissue library, adipose
Content: genes co-expressed with the factor in samples of this tissue

Co-expressed genes (300):
NFRKB, SP1, PAN2, TEP1, ZBTB40, GON4L, KDM3B, ZKSCAN8, ZNF514, ZNF274, MED12, TARBP1, ASXL1, HEATR5B, ATG2B, PRPF3, CTPS2, ENOSF1, SLC9A8, STAG3L5P, FBXO38, CMTR1, ZNF841, INPP4A, INTS3,
SECISBP2, IKBKB, PARP6, CDK13, ZNF224, ZNF789, CELF1, GAB3, ANAPC5, ZNF621, WDR27, STAG3, FOXJ3, RELCH, ZFYVE26, MINDY1, PIGG, RP11-632K20.7, TTC17, BAZ2A, MBTD1, AVL9, RAF1, ANGEL2, EEF2K,
INTS4, STRADA, PHF7, KANSL3, OGT, HPS4, KDM4C, KHNYN, PCYT1A, STARD9, PIP4K2B, TNRC6A, ZNF160, SMYD4, GIT2, ORC2, DEPDC5, DDX17, ZXDC, DYRK1A, ATG14, IFT172, UBE4A, NLRP1, BICRAL,
AGO4, THOC1, TMEM131L, CTNND1, EIF4EBP2, ZNF75D, TAF8, MCC, AKAP8, ZNF496, BTAF1, NAA16, PPP4R1L, ATXN1L, CSPP1, YTHDC2, ZNF662, NR2C2, ZBTB39, BLTP2, ZMYND8, KLHL36, PTK2, DELE1, RGL4,
CEP164, WDR19, CRCP, SMARCC2, KLHL3, SPG11, COG1, ZNF875, TRAPPC10, ARNT, NOP9, STAT2, EFCAB13, ALPK1, WASH5P, ZNF236, NOD1, UBR5, ZNF776, PIKFYVE, ADPGK, EIF2B5, MRRF, SETD4, N4BP2L2,
DNAAF9, ITFG2, MAVS, ARHGEF7, ZNF418, MTMR4, POGZ, GTF2IRD2B, PLCG1, IFT27, PDCD6IP, PTGR3, MMS19, HP1BP3, DHX35, LAMA3, THOC5, MSS51, PPP1R3E, PTBP2, POLM, TANC1, ZNF275, SNRNP200, KIAA0753,
DRC3, QRICH1, TRMT10B, FBXO42, KANSL1L, EZH1, FKBP15, MASP2, CCDC191, WDR33, RPL32P3, UBAP1L, MAU2, KIDINS220, DDX24, SHPK, TSSK4, MED13L, FYRD1, ZNF84, DENND11, CDS2, LONP2, FNBP4, PAXIP1,
TFDP2, DMTF1, DNHD1, REV1, THRAP3, PPWD1, TTLL3, ZNF783, ZBTB44, EXOC6B, MCM9, NUP160, TMEM63A, POGK, DHX8, WDR11, MYO19, DOCK4, RBM5, VPS16, BRWD3, WDR55, ZNF736, DCAF8, YY1AP1,
TRMT2B, AP000347.2, ZNF76, NCBP3, ZNF7, PEX1, SOCS7, PROX2, JAK1, ZMYM6, UVSSA, OGG1, TENT4A, CENATAC, TTC31, ZNF587, ZNFX1, RRN3P1, BRAF, FMNL3, ZNF700, BRD2, SFSWAP, C6orf89, OFD1,
KRABD2, XPO7, CALCOCO2, SUGP2, ARHGEF11, PUM1, GATAD1, CC2D1B, CLASP2, SEC31B, TRAF6, POLE, NFX1, TENT2, TACC1, TRPV1, ACIN1, SF3B1, NRDE2, IFT122, WDR37, PHLDB1, PRDM15, EP400P1, ZSCAN25,
PHC1, INPP5D, ADAR, CXorf38, GRIPAP1, MDM4, CNTRL, LUC7L2, TUT4, SCAND2P, ADNP2, MTMR14, UBR2, CEP95, ANAPC4, CASC3, NCOA1, CNTNAP3, EXOC7, KDM2A, UBA7, RABL2A, MAP3K3, BRWD1, STIMATE-MUSTN1,
LARP4B, ASPA, DENND5A, ZNF623, TRAPPC11, NBPF10, SYNJ1, CDAN1, PAXBP1, HIPK3, OGA, SYNRG, ERCC5, GPBP1L1, TSC1, TTC12, PCF11, ZC3H11A, ZNF266, AKNA, XPO4, ATP6V0A1, CH17-472G23.4, SASH1, ZNF655
